# PMC2807379__F6

Organism: Homo sapiens
Source: Harmonizome dataset PFOCR Pathway Figure Associations 2024
Set type: pathway
Association: protein-pathway associations extracted from figures in published literature
Measurement: association by literature curation

Nephronophthisis: Disease Mechanisms of a Ciliopathy (Pathway Figure Optical Character Recognition, )

Genes (7):
- REST (RE1 silencing transcription factor)
- CTNNB1 (catenin beta 1)
- RHO (rhodopsin)
- APC (APC regulator of Wnt signaling pathway)
- LRP6 (LDL receptor related protein 6)
- LRP5 (LDL receptor related protein 5)
- GSK3B (glycogen synthase kinase 3 beta)

Study: PMC2807379
Link: https://pfocr.wikipathways.org/figures/PMC2807379__F6.html
